PD235479
Homo sapiens, Probes & Drugs

Targets (5):
- FGFR1 (fibroblast growth factor receptor 1): biochemical pActivity 8.49
- FGFR2 (fibroblast growth factor receptor 2): covalent; biochemical pActivity 8.82
- FGFR3 (fibroblast growth factor receptor 3): biochemical pActivity 9.52
- FGFR4 (fibroblast growth factor receptor 4): biochemical pActivity 8.31
- KDR (kinase insert domain receptor): biochemical pActivity 5.52
